# pha-4 (Defective pharyngeal development protein 4) (part 1 of 2)

Organism: Caenorhabditis elegans
Source: TFLink, small- and large-scale evidence

Targets (3795):
aagr-2, aagr-3, aak-1, aak-2, aakb-2, aakg-1, aakg-2, aakg-4, aakg-5, aars-1, aars-2, aat-1, aat-2, aat-3, aat-4, aat-8, aatf-1, abce-1, abcf-1, abcf-2, abcf-3, abf-5, abf-6, abhd-11.2, abhd-12,
abhd-3.1, abhd-3.2, abhd-5.1, abhd-5.2, abl-1, abt-2, abt-4, abtm-1, abts-4, abu-1, abu-13, abu-14, abu-5, abu-8, acbp-1, acbp-6, acd-3, acdh-11, acdh-12, acdh-13, acdh-3, acdh-9, ace-1, ace-4, acer-1,
acin-1, acl-1, acl-11, acl-14, acl-2, acl-3, acl-4, acl-6, acl-7, acl-8, acly-1, aco-1, aco-2, acox-1.1, acox-1.3, acox-1.4, acox-1.6, acox-3, acp-7, acr-11, acr-25, acs-10, acs-12, acs-14, acs-19,
acs-2, acs-21, acs-22, acs-4, acs-7, act-1, act-2, act-3, act-4, act-5, acy-1, acy-3, ada-2, adah-1, add-2, adh-1, adm-2, adm-4, adpr-1, adr-1, ads-1, adsl-1, adss-1, aex-4, aex-5,
afd-1, affl-2, agef-1, agl-1, agr-1, ags-3, agt-2, aha-1, ahcy-1, ahsa-1, ain-1, aip-1, aipl-1, air-1, air-2, ajm-1, aka-1, akap-1, akap-17A, akir-1, akt-1, akt-2, aldo-2, alfa-1, alg-1,
alg-2, alg-5, algn-10, algn-13, algn-14, algn-5, algn-6, alh-1, alh-12, alh-4, alh-5, alh-6, alh-8, alh-9, allo-1, alx-1, aly-2, aly-3, ama-1, aman-2, ampd-1, amph-1, amt-1, amt-4, amx-1,
amx-2, amx-3, anat-1, anc-1, angl-1, ani-1, ani-3, anmt-1, anmt-2, anmt-3, ant-1.1, ant-1.2, apa-2, apb-1, apc-2, ape-1, apg-1, apl-1, apm-1, apm-3, app-1, aps-1, aps-2, aps-3, aptf-2,
aqp-1, aqp-10, aqp-11, aqp-9, ard-1, arf-1, arf-5, arf-6, ari-1.1, ari-1.2, ari-1.3, ari-1.4, ari-2, arid-1, arp-1, arp-11, arrd-11, arrd-13, arrd-14, arrd-18, arrd-19, arrd-22, arrd-24, arrd-25, arrd-3,
arrd-7, arrd-8, arv-1, arx-2, arx-3, arx-4, arx-5, arx-6, arx-7, asah-1, asb-2, asd-1, asd-2, asg-1, asg-2, ash-2, asic-2, asm-2, asp-1, asp-12, asp-4, asp-5, asp-6, asp-8, asp-9,
aspm-1, atad-3, atat-2, atf-2, atf-4, atf-6, atfs-1, atg-10, atg-13, atg-16.1, atg-16.2, atg-18, atg-2, atg-3, atg-4.1, atg-7, atg-9, atg9, atgl-1, atgp-1, ath-1, athp-1, atm-1, atp-1, atp-2,
atp-3, atp-4, atp-5, attf-2, attf-3, attf-4, attf-5, attf-6, atx-2, ave-1, avr-15, axl-1, baf-1, bag-1, bar-1, bath-15, bath-25, bath-36, bath-38, bath-39, bath-40, bath-41, bath-42, bath-43, bath-44,
bath-46, bbs-9, bca-1, bca-2, bcat-1, bckd-1A, bcl-11, bcl-7, bcmo-2, best-13, best-18, best-19, best-5, best-7, best-9, bet-2, bgal-1, bicd-1, bir-1, bir-2, bli-6, blmp-1, blos-1, blos-4, bmk-1,
bmy-1, bra-1, bra-2, brc-1, brc-2, brd-1, bre-2, bre-4, bre-5, bris-1, btb-16, btb-17, btb-9, btbd-10, btf-1, bub-1, bub-3, bud-31, bus-19, C29F9.2, C51G7.1, C51G7.2, C51G7.5, cacn-1, cal-1,
cal-3, cal-8, calf-1, calu-1, calu-2, cap-1, cap-2, capa-1, capg-1, capg-2, car-1, cars-1, cas-1, cash-1, catp-2, catp-7, catp-8, cav-2, cbl-1, cbp-1, cbp-2, cbp-3, ccar-1, ccch-1, ccch-3,
cccp-1, ccdc-47, ccf-1, ccg-1, cchl-1, ccm-2, ccm-3, ccnk-1, ccr-4, cct-1, cct-2, cct-3, cct-4, cct-5, cct-6, cct-7, cct-8, ccz-1, cdap-2, cdc-14, cdc-25.1, cdc-25.2, cdc-42, cdc-48.1, cdc-48.2,
cdc-50.B, cdc-5L, cdc-6, cdc-7, cdc-73, cdf-1, cdf-2, cdgs-1, cdk-1, cdk-11.1, cdk-11.2, cdk-12, cdk-2, cdk-4, cdk-5, cdk-7, cdk-8, cdk-9, cdkr-3, cdl-1, cdr-2, cdr-4, cdr-6, cdt-1, cdt-2,
cebp-1, cebp-2, cec-1, cec-10, cec-3, cec-5, ceclc-5, ced-10, ced-12, ced-5, ced-6, ced-7, cee-1, ceh-100, ceh-19, ceh-2, ceh-22, ceh-27, ceh-37, ceh-38, ceh-39, ceh-60, ceh-7, ceh-74, ceh-83,
ceh-92, ceh-93, ceh-99, cel-1, cep-1, cept-1, cept-2, cerk-1, cest-1.2, cest-10, cest-12, cest-13, cest-17, cest-25, cest-26, cest-3, cest-32, cest-34, cest-35.1, cest-4, cest-5.1, cest-5.2, cest-9.1, cest-9.2, cex-2,
cey-1, cey-4, cfap-36, cfim-1, cfim-2, cfz-2, cgef-1, cgh-1, cgp-1, cgr-1, cgt-1, cgt-2, cgt-3, chaf-1, chaf-2, chat-1, chc-1, chch-3, chd-1, chd-7, che-10, chil-11, chil-23, chil-24, chin-1,
chk-1, chmp-7, chn-1, chp-1, chst-1, cht-2, chtl-1, chup-1, cic-1, cids-1, cids-2, cisd-3.1, cisd-3.2, cJTB-like, ckb-1, ckb-4, ckc-1, cki-1, cki-2, cku-80, cky-1, clc-1, cld-9, clec-104, clec-107,
clec-126, clec-139, clec-143, clec-150, clec-168, clec-170, clec-186, clec-205, clec-218, clec-221, clec-266, clec-41, clec-42, clec-43, clec-5, clec-50, clec-53, clec-6, clec-60, clec-61, clec-62, clec-63, clec-65, clec-72, clec-76,
clec-78, clec-8, clec-85, clec-87, clec-89, clh-5, clh-6, clic-1, clik-3, clip-1, clp-2, clp-4, clp-9, clpp-1, cls-2, clsp-1, clu-1, clx-1, cmt-1, cnb-1, cnep-1, cnk-1, cnnm-2, cnp-3, cnt-1,
cnx-1, coa-3, coa-4, coa-5, coa-7, coel-1, cogc-2, cogc-4, cogc-6, cogc-8, coh-1, coh-3, col-151, col-181, col-185, col-2, col-38, col-52, col-61, col-63, col-69, col-71, col-72, col-77, col-8,
com-1, comt-2, comt-3, comt-5, copa-1, copb-2, copd-1, cope-1, copg-1, copz-1, coq-3, coq-5, cor-1, cosa-1, cox-10, cox-14, cox-16, cox-4, cox-5A, cox-5B, cox-6A, cox-6B, cox-6C, cox-7C, cpd-1,
cpf-1, cpf-2, cpg-8, cpi-1, cpi-2, cpl-1, cpn-1, cpn-3, cpn-4, cpna-2, cpna-3, cpr-3, cpr-4, cpsf-1, cpsf-2, cpt-2, cpt-4, cpt-5, cpz-1, cra-1, crb-3, crh-1, crh-2, cri-1, cri-2,
cri-3, crim-1, crld-1, crml-1, crn-1, crn-4, crn-7, crp-1, crt-1, csa-1, csb-1, csc-1, csn-1, csn-5, csnk-1, csr-1, ctc-3, ctf-4, ctf-8, ctg-2, ctl-3, ctns-1, ctr-9, cts-1, ctsa-3.1,
ctsa-4.2, cua-1, cuc-1, cul-1, cul-2, cul-3, cul-4, cul-5, cul-6, cup-14, cup-15, cup-2, cup-5, cutl-1, cutl-15, cutl-23, cwc-15, cyb-1, cyb-3, cyc-1, cyc-2.1, cyd-1, cye-1, cyk-3, cyk-4,
cyl-1, cyld-1, cyn-1, cyn-10, cyn-11, cyn-12, cyn-15, cyn-16, cyn-3, cyn-4, cyn-5, cyn-7, cyn-8, cyp-13A1, cyp-13A11, cyp-13A12, cyp-13A2, cyp-13A5, cyp-13A6, cyp-13A7, cyp-13A8, cyp-14A1, cyp-14A4, cyp-25A2, cyp-25A4,
cyp-29A2, cyp-32B1, cyp-33A1, cyp-33C2, cyp-33C4, cyp-33C5, cyp-33C6, cyp-33C7, cyp-33C8, cyp-33C9, cyp-33D1, cyp-33E1, cyp-33E2, cyp-33E3, cyp-34A5, cyp-34A6, cyp-34A9, cyp-35A2, cyp-35A5, cyp-37A1, cyp-37B1, cysl-3, cytb-5.1, czw-1, dab-1,
dad-1, daf-1, daf-10, daf-15, daf-16, daf-18, daf-19, daf-22, daf-3, daf-31, daf-41, daf-5, dagl-2, dao-4, dao-5, dao-6, dars-1, dbn-1, dbt-1, dcaf-1, dcap-1, dcap-2, dcn-1, dcp-66, dcr-1,
dcs-1, dct-1, dct-11, dct-16, dct-18, dct-6, ddb-1, ddi-1, ddn-2, ddo-2, ddp-1, ddx-15, ddx-17, ddx-19, ddx-23, deb-1, degt-1, del-5, denn-4, dex-1, dgat-2, dgk-2, dgn-1, dhc-1, dhc-3,
dhfr-1, dhhc-1, dhhc-10, dhhc-14, dhhc-2, dhhc-4, dhhc-7, dhhc-9, dhod-1, dhrs-4, dhs-1, dhs-11, dhs-12, dhs-13, dhs-14, dhs-16, dhs-19, dhs-2, dhs-20, dhs-21, dhs-22, dhs-25, dhs-28, dhs-3, dhs-30,
dhs-6, dhs-7, dhs-8, dhs-9, did-2, dif-1, dim-1, din-1, dip-2, dis-3, disl-2, div-1, djr-1.2, dlat-1, dlat-2, dlc-1, dlc-5, dld-1, dlg-1, dlhd-1, dli-1, dlst-1, dna-2, dnc-1, dnc-2,
dnc-3, dnc-4, dnj-1, dnj-10, dnj-11, dnj-12, dnj-13, dnj-14, dnj-16, dnj-19, dnj-20, dnj-22, dnj-23, dnj-24, dnj-25, dnj-27, dnj-28, dnj-29, dnj-5, dnj-7, dnj-8, dnj-9, dnsn-1, dod-19, dod-21,
dod-3, dod-6, dog-1, dohh-1, dot-1.1, dpf-3, dpf-4, dpf-6, dpff-1, dph-2, dpl-1, dpm-3, dpy-11, dpy-22, dpy-23, dpy-26, dpy-27, dpy-30, dpyd-1, drap-1, drd-1, drh-1, drh-3, drl-1, drp-1,
drr-1, drr-2, dscc-1, dsh-2, duo-3, duox-2, dus-2, dut-1, duxl-1, dvc-1, dve-1, dxbp-1, dyci-1, dyf-1, dyf-2, dyf-3, dyf-6, dyn-1, eaf-1, ears-2, eas-1, eat-16, eat-17, eat-18, eat-2,
eat-6, ech-1.2, ech-2, ech-4, ech-5, ech-6, ect-2, edc-4, edg-1, eea-1, eef-1A.1, eef-1B.1, eef-1B.2, eef-1G, eef-2, eel-1, efa-6, efk-1, efl-1, efl-3, efr-3, eftu-2, egal-1, egg-5, egl-10,
egl-13, egl-21, egl-27, egl-30, egl-4, egl-44, egl-45, egl-9, egli-1, ego-1, ego-2, ehbp-1, ehs-1, eif-1, eif-1.A, eif-2A, eif-2Bbeta, eif-2Bdelta, eif-2Bepsilon, eif-2beta, eif-2Bgamma, eif-2D, eif-2gamma, eif-3.B, eif-3.C,
eif-3.D, eif-3.E, eif-3.G, eif-3.H, eif-3.I, eif-3.J, eif-6, ekl-1, ekl-4, ekl-5, ekl-6, elb-1, elks-1, ell-1, elo-1, elo-2, elo-5, elo-6, elo-9, elp-1, elpc-1, elpc-2, elt-2, elt-4, elt-7,
emb-1, emb-27, emb-4, emb-5, emb-8, emc-1, emc-6, emr-1, emre-1, endu-2, enol-1, enpl-1, enri-1, ent-1, ent-4, ent-6, ent-7, enu-3.1, enu-3.2, enu-3.3, eor-1, eor-2, epc-1, epg-3, epg-4,
epg-5, epg-6, epg-7, epg-8, epg-9, ephx-1, epn-1, ept-1, erd-2.2, erfa-1, erfa-3, ergi-3, erh-1, eri-12, eri-5, erm-1, ero-1, erp-44.1, erp-44.2, ess-2, ethe-1, etr-1, ets-10, ets-4, ets-6,
evl-14, evl-18, exc-12, exc-14, exc-5, exo-1, exoc-7, exoc-8, exos-2, exos-3, exos-4.1, exos-8, exos-9, exp-2, eyg-1, F45E12.5, faah-1, faah-2, faah-3, fah-1, fahd-1, famk-1, fan-1, farl-11, fars-1,
fars-3, fat-3, fat-4, fat-5, fat-6, fau-1, fbl-1, fbp-1, fbxa-10, fbxa-105, fbxa-11, fbxa-127, fbxa-128, fbxa-13, fbxa-134, fbxa-135, fbxa-137, fbxa-141, fbxa-145, fbxa-150, fbxa-153, fbxa-156, fbxa-158, fbxa-164, fbxa-167,
fbxa-176, fbxa-18, fbxa-189, fbxa-19, fbxa-190, fbxa-194, fbxa-2, fbxa-209, fbxa-21, fbxa-219, fbxa-24, fbxa-25, fbxa-26, fbxa-27, fbxa-3, fbxa-31, fbxa-32, fbxa-35, fbxa-37, fbxa-39, fbxa-4, fbxa-45, fbxa-48, fbxa-51, fbxa-53,
fbxa-54, fbxa-55, fbxa-59, fbxa-6, fbxa-60, fbxa-63, fbxa-64, fbxa-65, fbxa-66, fbxa-67, fbxa-69, fbxa-73, fbxa-74, fbxa-76, fbxa-77, fbxa-79, fbxa-80, fbxa-82, fbxa-83, fbxa-85, fbxa-88, fbxa-89, fbxa-9, fbxa-90, fbxa-98,
fbxa-99, fbxb-58, fbxb-60, fbxb-66, fbxb-7, fbxb-72, fbxb-85, fbxb-88, fbxc-19, fbxc-23, fbxc-29, fbxc-33, fbxc-44, fbxc-51, fbxc-54, fbxc-55, fbxc-58, fbxl-1, fcd-2, fce-2, fcho-1, fcp-1, fdgt-1, feh-1, fem-1,
fem-2, fem-3, fhod-1, fib-1, fic-1, figl-1, fil-1, fil-2, fip-1, fip-4, fipp-1, fipr-10, fipr-17, fipr-2, fipr-3, fipr-4, fipr-6, fitm-2, fkb-1, fkb-2, fkb-5, fkb-6, fkb-7, FKBP-2, fkh-6,
fkh-7, fkh-9, flap-1, flcn-1, fld-1, fli-1, fln-2, flp-23, flr-4, fmo-2, fncm-1, fnta-1, fntb-1, folt-1, folt-3, fox-1, frg-1, frl-1, frm-1, frm-10, frm-2, frm-4, frm-7, frpr-14, frpr-15,
fshr-1, ftn-1, ftt-2, fubl-1, fubl-2, fubl-3, fum-1, fust-1, fut-2, fzo-1, fzy-1, gad-1, gad-3, galt-1, gap-1, gap-3, gas-1, gasr-8, gba-1, gba-2, gbas-1, gbb-1, gbh-1, gcc-1, gck-1,
gcl-1, gcn-1, gcn-2, gcna-1, gcsh-2, gcy-11, gcy-28, gcy-33, gcy-35, gcy-6, gdh-1, gei-14, gei-17, gei-3, gei-4, gei-6, gei-8, gem-1, gem-4, gen-1, ger-1, gex-2, gex-3, gfat-1, gfi-3,
gfl-1, gfm-1, ggtb-1, gid-8, git-1, gkow-1, glb-11, glb-5, glc-1, gld-3, gldc-1, glit-1, gln-1, gln-3, glna-1, glo-4, glp-4, glr-6, glr-8, glrx-10, glrx-22, glrx-3, gly-13, gly-19, gly-2,
gly-5, gly-7, gly-9, gmeb-1, gmeb-2, gmn-1, gmps-1, gna-1, gob-1, golg-2, gon-14, gon-2, gon-4, gop-1, got-1.2, got-2.2, gpa-17, gpa-7, gpa-9, gpap-1, gpb-1, gpb-2, gpc-2, gpcp-2, gpd-2,
gpdh-2, gpdh-3, gpi-1, gpr-1, gpr-2, gpx-1, gpx-5, gpx-6, gpx-7, gras-1, grh-1, grk-1, grl-15, grl-2, grl-22, grld-1, grp-1, gsa-1, gsp-2, gsp-4, gspd-1, gsr-1, gss-1, gst-1, gst-13,
gst-15, gst-19, gst-20, gst-22, gst-24, gst-27, gst-28, gst-29, gst-3, gst-30, gst-31, gst-32, gst-33, gst-36, gst-38, gst-42, gst-43, gst-44, gst-5, gst-6, gst-7, gst-8, gst-9, gstk-1, gstk-2,
gsto-1, gsto-3, gsy-1, gtbp-1, gtf-2E2, gtf-2H3, gtsf-1, gut-2, gyf-1, gyg-1, gyg-2, hacd-1, hach-1, haf-1, haf-2, haf-3, haf-4, haf-6, haf-7, haf-9, hal-3, ham-3, har-1, hars-1, hasp-1,
hat-1, hcf-1, hcp-1, hcp-3, hcp-4, hcp-6, hda-1, hda-11, hda-6, hecd-1, hel-1, hex-2, hex-3, hex-5, hgap-1, hgap-2, hgo-1, hgrs-1, hic-1, hid-1, hil-1, hil-2, hil-3, hil-5, hil-7,
him-10, him-17, him-19, hinf-1, hint-3, hip-1, hipr-1, hira-1, his-1, his-11, his-2, his-24, his-3, his-35, his-39, his-4, his-41, his-48, his-72, hlb-1, hlh-11, hlh-13, hlh-30, hmbx-1, hmg-1.1,
hmg-1.2, hmg-11, hmg-20, hmg-4, hmg-6, hmgr-1, hmgs-1, hmit-1.1, hmit-1.3, hmp-1, hmr-1, hop-1, hphd-1, hpk-1, hpo-10, hpo-11, hpo-12, hpo-15, hpo-18, hpo-26, hpo-28, hpo-29, hpo-34, hpo-35, hpo-40,
hpo-8, hpo-9, hpr-17, hpr-9, hprt-1, hrde-4, hrg-1, hrg-3, hrg-5, hrpa-1, hrpa-2, hrpf-1, hrpf-2, hrpk-1, hrpl-1, hrpr-1, hrpu-1, hrpu-2, hsb-1, hsp-1, hsp-110, hsp-12.2, hsp-16.1, hsp-16.2, hsp-16.41,
hsp-17, hsp-3, hsp-43, hsp-6, hsp-60, hsp-70, hsp-90, hsr-9, hst-1, hst-2, hst-6, htz-1, hum-1, hum-2, hum-4, hum-5, hum-6, hum-8, hut-1, hxk-1, hxk-2, hxk-3, hyl-1, hyl-2, hyls-1,
iars-1, icap-1, icd-1, icd-2, icl-1, icln-1, icp-1, idh-1, idh-2, idha-1, idhb-1, idhg-1, idhg-2, ifa-1, ifb-1, ifb-2, ifbp-1, ifc-1, ifd-1, ifd-2, ife-2, ife-3, ife-4, ifet-1, iff-1,
iff-2, iffb-1, ifg-1, ifo-1, ifp-1, ift-43, ift-81, ify-1, igcm-4, ikb-1, ikke-1, ilcr-2, ile-1, ile-2, ilkp-1, ima-1, ima-2, ima-3, imb-1, imb-2, imb-3, immp-1, immt-1, imp-2, imp-3,
impt-1, inf-1, inft-2, inpp-1, ins-12, ins-33, ins-35, ins-39, ints-1, ints-11, ints-2, ints-3, ints-4, ints-5, ints-6, ints-8, ints-9, inx, inx-1, inx-10, inx-11, inx-12, inx-13, inx-15, inx-16,
inx-6, ipla-1, ipla-2, ipla-6, ipla-7, ippk-1, ire-1, irg-1, irg-3, irg-4, irld-4, iscu-1, islo-1, isp-1, istr-1, isw-1, isy-1, itr-1, itsn-1, ivd-1, ivns-1, ivph-3, jhdm-1, jmjc-1, jmjd-1.2,
jmjd-3.1, jmjd-4, jph-1, jtr-1, jun-1, kal-1, kars-1, kat-1, kbp-1, kbp-3, kbp-4, kbp-5, kbrl-1, kcc-1, kcc-2, kcnl-4, kdin-1, kel-1, kel-20, kel-3, ketn-1, kgb-1, kgb-2, kin-1, kin-10,
kin-14, kin-18, kin-19, kin-20, kin-29, kin-3, kin-4, kin-9, klc-1, kle-2, klf-3, klo-1, klo-2, klp-11, klp-15, klp-16, klp-18, klp-19, klp-20, klp-3, klp-4, klp-7, knl-1, knl-2, knl-3,
kqt-1, kqt-2, kri-1, krr-1, ksr-2, kup-1, kvs-3, kxd-1, lact-1, lact-4, lact-7, lact-9, lagr-1, lam-2, lam-3, lap-1, lap-2, larp-1, larp-5, lars-1, lat-2, lbp-3, lbp-4, lbp-6, lbp-9,
lcmt-1, ldb-1, ldh-1, ldp-1, lea-1, lec-1, lec-10, lec-11, lec-12, lec-2, lec-3, lec-4, lec-6, lec-7, lec-9, lem-2, lem-3, lem-4, lep-2, let-19, let-23, let-391, let-413, let-49, let-502,
let-504, let-522, let-526, let-607, let-630, let-70, let-711, let-716, let-721, let-754, let-805, let-858, let-92, let-99, letm-1, lev-11, lev-9, lex-1, lfe-2, lfi-1, lgc-11, lgc-25, lgc-27, lgg-1, lgg-2,
lgg-3, lgl-1, lgx-1, lid-1, lido-13, lido-15, lido-16, lido-17, lido-7, lig-1, lig-4, lim-8, lin-13, lin-14, lin-15B, lin-2, lin-22, lin-23, lin-24, lin-25, lin-28, lin-3, lin-33, lin-35, lin-36,
lin-38, lin-40, lin-42, lin-45, lin-46, lin-49, lin-5, lin-52, lin-53, lin-54, lin-56, lin-59, lin-61, lin-66, lin-7, lin-9, lipl-2, lipl-3, lipl-5, lir-3, lis-1, lit-1, lmd-2, lmd-5, lmn-1,
lmp-1, lmp-2, lmtr-3, lnp-1, lntl-1, lon-2, lonp-1, lonp-2, lpd-2, lpd-3, lpd-5, lpd-6, lpd-7, lpd-9, lrk-1, lron-1, lron-10, lron-7, lron-8, lsd-1, lsl-1, lsm-1, lsm-4, lsm-5, lsm-6,
lsm-7, lst-4, lst-5, lst-6, lsy-12, lsy-13, lsy-2, lsy-22, ltah-1.1, ltah-1.2, ltd-1, lys-2, lys-7, lys-8, maa-1, mab-10, mab-20, mab-3, madf-10, madf-11, madf-2, madf-8, madf-9, maea-1, maf-1,
mafr-1, mage-1, magi-1, magu-1, magu-3, magu-4, mai-1, mai-2, mak-1, mak-2, malt-1, mam-2, manf-1, mans-1, mans-3, maoc-1, maph-1.1, maph-1.3, marb-1, marc-6, marg-1, mars-1, mask-1, mat-1, math-20,
math-33, math-34, math-37, math-38, math-46, mau-2, max-2, mbd-2, mbf-1, mbk-1, mbk-2, mboa-3, mboa-6, mboa-7, mbtr-1, mca-2, mca-3, mccc-1, mcd-1, mce-1, mcm-10, mcm-2, mcm-3, mcm-4, mcm-5,
mcm-6, mcm-7, mcp-1, mcrs-1, mct-3, mdf-1, mdf-2, mdh-1, mdh-2, mdl-1, mdt-1.2, mdt-18, mdt-19, mdt-22, mdt-26, mdt-6, mec-10, mec-6, mec-7, mef-2, meg-3, mei-1, mek-1, mek-5, mekk-3
